Organism: Canis lupus familiaris
Source: Gene Ontology annotations
Aspect: biological process
Evidence codes: IEA electronic annotation

Genes annotated directly (1):
- HAVCR2 (hepatitis A virus cellular receptor 2): involved in, IEA

Further genes annotated to more specific terms (5):
- USP5 (ubiquitin specific peptidase 5)
- IL4I1 (interleukin 4 induced 1)
- AHR (aryl hydrocarbon receptor)
- TGFB1 (transforming growth factor beta 1)
- LAG3 (lymphocyte activating 3)

GO term: negative regulation of immune response to tumor cell
Any process that stops, prevents, or reduces the frequency, rate, or extent of an immune response to tumor cell.
Identifier: GO:0002838
Synonyms: down regulation of immune response to tumor cell; down-regulation of immune response to tumor cell; downregulation of immune response to tumor cell; negative regulation of immune response to tumour cell
Parent terms: is a negative regulation of response to tumor cell; is a regulation of immune response to tumor cell; is a negative regulation of immune response
Regulates: negatively regulates immune response to tumor cell
Child terms with annotated genes: negative regulation of T cell mediated immune response to tumor cell (4); negative regulation of natural killer cell mediated immune response to tumor cell (2)
